Organism: Homo sapiens
Source: Harmonizome dataset DISEASES Text-mining Gene-Disease Association Evidence Scores
Set type: disease
Association: gene-disease associations from automated text-mining of biomedical literature
Measurement: association by text-mining

Genes (15):
CLEC2A KRT10 HPD KRT1 MSH2 PTGER4 MLH1 KRT14 MIB1 PMS2 PCNA CABIN1 KRT5 MSH6 KRT7

Set: squamous cell neoplasm
A cell type benign neoplasm composed_of epithelial cells located_in the ectodermal or endodermal cells linking body cavities. (Human Disease Ontology, DOID_3168)
